# urease activator complex

Organism: Arabidopsis thaliana
Source: Gene Ontology annotations
Aspect: cellular component
Evidence codes: IPI physical interaction

A protein complex required for the activation of urease. Activator subunits dissociate before urease has catalytic function.

Genes annotated directly (4):
- URE (urease): part of, IPI PMID:16244137
- URED (urease accessory protein D): part of, IPI PMID:16244137
- UREF (urease accessory protein F): part of, IPI PMID:16244137
- UREG (urease accessory protein G): part of, IPI PMID:16244137

Identifier: GO:0150006
Parent terms: is a enzyme activator complex
